# ZNF488 (zinc finger protein 488)

Organism: Homo sapiens
Source: ChEA3 tissue library, fibroblast
Content: genes co-expressed with the factor in samples of this tissue

Co-expressed genes (300):
RP4-620E11.4, RP11-11A5.1, CTC-447K7.1, ZAR1, RP11-279E1.1, RP11-963H1.1, LOC100421166, MPL, PRDX1P1, UBE2V2P2, RP11-442P12.2, RP11-215A19.2, RP11-266E8.2, SYT2, RP11-536L3.4, MTERF2, GSTP1P1, TYRL, RP11-76N22.1, KRTCAP3, LSM3P4, C22orf42, HMGN2P16, RPSAP16, IMPA2,
L3MBTL2, RP11-451F14.1, SERPINC1, FAM90A11, TRIM6-TRIM34, RP11-616L12.4, UBA52P7, PAICS, STAB2, PAXX, MMP27, CCT8P1, RP11-502F1.2, RP4-630J13.1, PRAMEF31P, TICRR, NASP, OFD1P6Y, ESRP1, RBPMS2, RP11-113K21.1, FRG2C, TDRP, LPAR2, NKAIN1,
HNRNPA1, CTD-2235C13.1, RIBC1, LIN28B, FBL, GINS1, JPH1, RP3-323K23.3, TRIM24, RP11-848D3.4, RPL17P44, SEPHS1, NR6A1, GTF2IP5, FUBP1, CKMT1A, PROM1, LEMD1, RP5-1155K23.4, RP1-172N19.3, HLA-DPB2, GABRP, GABRB3, RP11-777F6.3, GGA2,
SYT6, DGKK, HCN4, KLHL23, VANGL2, TMEM97, C5orf58, YARS2, RP11-1365D11.1, GABRQ, HLA-DPA3, SMARCC1, RCC2, BOP1, HMGB3, AC104304.4, FKBPL, DDX11, RPS6KA1, RAB20, RPS7P15, AIF1L, CHD7, INPP5F, C13orf42,
ADD2, LRRN1, APEX1, SLC16A9, FABP6, VRTN, TEDC1, ANP32A, WDR89, ODAD4, FNBP1L, CRIPTO, GPR19, RP11-757H14.2, IGSF5, ZNF280C, CBX2, B3GALT5, STRBP, FGFR2, XPO5, EPHX3, VN1R51P, CKMT1B, CENPV,
SRSF2, KDM1A, EMX1, AIF1, HSD11B2, SLC7A3, EBAG9, HSP90AA1, PHF21B, WNK3, ORC1, TRIM71, COBL, KRTAP5-8, ELL2P2, PHC1P1, TOX3, ARID3B, BUB1B, CAMKV, MCM4, PTPRZ1, LINGO1, HSPD1, CTCF,
IGF2BP1, WBP11, TMPRSS5, UNG, USP44, PRKX, F11R, PHC1, PRDM14, RAB25, CDCA5, UNC5CL, NDC1, PROK2, ARHGEF16, BEX2, POU2F1, MAL2, PHB1P2, RP11-669B18.1, RP11-631M6.2, TET1, EPCAM, ZNF204P, KLHL4,
CSNK2A2, FAR2P2, PAK1, HAS3, DEPDC1B, CALB1, PCDHA6, L1TD1, ZNF607, ACTG1P1, RP11-462D18.2, PROKR1, POLD3, UGT3A2, AK4, RP11-388M20.7, NMU, SBK1, TESMIN, CECR2, FGFBP3, PROSER1, PLCH1, FHDC1, MBTD1,
MCM3, CSNK1A1L, RP11-364B14.3, DYNLL1P1, CHST4, GRPR, VWDE, RP11-423E7.1, MCM7, RASL11B, CUX2, TUNAR, RBM38, RP11-520B13.8, HIC2, GLDC, TERF1, SALL4, NUCLEOLIN, AC012512.1, PIM2, DSG2, GRIK5, HOOK1, TAS2R6P,
JARID2, KDF1, SLC29A1, RP5-862P8.2, PSIP1, ZNF423, BEND3, CKS1B, SALL2, HSP90AB1, CCDC77, TTC9, FAM241B, RECQL4, KCNQ2, RMI2, PALB2, MYO5C, GRID2, SCGB3A2, NANOG, LRRC19, MEX3A, CACNA2D2, MAD2L2,
CLDN6, MCM6, RPSAP67, SMIM24, DUSP16, CNOT1, ZFP42, RAP1GAP2, ZMYM3, TRIM33, MCM5, ZBTB39, DPH2, RPL30, ATP5MFP6, RP11-547M24.1, NOLC1, ADAM22, IPO8, NECTIN1, RP11-719L21.1, LINC00266-2P, PLEKHA8, RP11-78F17.3, MYCN,
TUBB2B, CYCSP25, ENTREP1, RPSA, UBE2T, SEMA6A, WDHD1, TMEM125, ARRB2, DENND1C, BCL2L12, B4GALT6, TENT5B, KLKB1, EIF3L, LRP8, CGNL1, PHLPP1, CCNJL, SINHCAF, RASSF4, PHGDH, FANCI, AC018641.7, LIN28A
